Organism: Homo sapiens
Source: Harmonizome dataset Pathway Commons Protein-Protein Interactions
Set type: interacting protein
Association: protein-protein associations from low-throughput or high-throughput protein-protein interaction data
Measurement: association by data aggregation

Genes (34):
CBX1 CBX5 POTEE ZNF552 H2AC7 CSNK2A2 KIFBP CHAMP1 H3-4 KPNA4 PRKDC CHD3 ADNP CHD5 CHD4 MDFI SUV39H1 ZNF280D PRKACA SMARCA4 ZNF16 TRIM28 ZNF8 SMG6 XRCC6
POGZ H4C6 ATE1 NSL1 LRIF1 UBC CBX3 ZNF460 ZNF283

Gene set: ZNF670
zinc finger protein 670.  (NCBI Entrez Gene Database, 93474)
Link: http://www.ncbi.nlm.nih.gov/gene/93474
